Organism: Mus musculus
Source: Enrichr library Allen Brain Atlas
Set type: genes expressed above or below the brain average in a brain structure
Resource: http://www.brain-map.org/

Up-regulated or higher (301):
Adam33, Adra2b, Aldh1l1, Aldoc, Angptl4, Anxa10, Ap1s2, Apoc4, Arrb2, Arrdc5, Ascc3, Asl, Atpsckmt, Batf, Bcl10, Bend6, Bex3, Bnc2, C12ORF73, C19ORF40, C3ORF67, Cachd1, Caprin2, Cbfb, Ccdc17,
Ccdc27, Ccl1, Ccl28, Cd83, Cdc7, Cdca5, Cdh24, Cdkl1, Cer1, Cfi, Chrna4, Cldn7, Clec4n, Clgn, Col11a1, Col15a1, Col16a1, Crebl2, Crlf2, Crybb2, Cstb, Cstf2, Ctps1, Cubn, Cul4b,
Cxcl2, Cxcl5, Cygb, Cys1, Cysltr2, Dand5, Ddx28, Ddx4, Dgcr2, Disp1, Disp2, Dlec1, Dmbx1, Dnai1, Dnajc27, Doc2a, Dsg4, Dync2li1, Dzip3, Efhc1, Eml2, Endod1, Epha8, Ephb1, Ephx3,
Ergic2, Exd1, FAM127A, FAM127C, Fam72a, Fam81b, Fam89a, Fbxo3, Fcrl1, Ffar3, Flt3l, Fn3k, Fyttd1, Galntl5, Gkn2, Glra3, Gpatch2, Gpc5, Gpr101, Gpr183, Gpr20, Gpt2, Grpel2, Gsto2, Gtpbp8,
Haghl, Has2, Hdac11, Hgsnat, Hjurp, Hmga1, Hs6st2, Hsf4, Htr2c, Hycc2, Icmt, Ifna4, Igbp1, Il33, Invs, Jak1, KIAA0930, Kif18b, Klhdc10, Klhl1, Lgi3, Lif, Lin28b, Lingo4, Llgl1,
Lman1l, Lmln, Lrr1, Lrrc43, Ltbp3, Lypd6b, Lyrm4, Mab21l1, Mageb5, Map3k13, Map3k4, Map4k2, Map7d3, Ebf3, Marchf11, Mastl, Med1, Med12l, Metrn, Minpp1, Atr, Mmp27, Mpl, Msc, Mtrr,
Mylk4, Naglu, Nbas, Nek3, Neurod4, Neurog1, Nid2, Nkrf, Nol7, Nova1, Npas1, Nr2f2, Nsmaf, Nudt6, Ogfod1, Opalin, Oprl1, Or10q1, Or4k5, Or51d1, Pank4, Paqr5, Pawr, Pcca, Pcdh18,
Pcdhb11, Pcdhb16, Pcdhga2, Pdcl2, Pdk3, Phb1, Pi15, Pigl, Pip5kl1, Plb1, Plcxd3, Plekhb2, Plscr5, Pnkd, Pnpla6, Podxl2, Poglut1, Polr2m, Pou4f1, Ppara, Ppie, Ppp2r3a, Ppp3r2, Prkra, Prss21,
Prss41, Psd4, Psmb9, Pth, Qrfpr, Rab34, Rab43, Rai14, Rasgrf1, Rcan2, Rdx, Renbp, Rfx7, Rgs17, Ribc1, Rnase1, Rnd1, Rnd2, Rpl26, Rps15a, Rps8, Rtel1, Rtkn2, Rwdd2a, Sars2,
Scgb3a2, Scgn, Sema3f, Sema6a, Senp8, Serpine2, Slc12a2, Slc17a6, Slc1a6, Slc26a5, Slc39a14, Slc44a4, Slc67a1, Slc6a11, Slc8a3, Slc9a6, SLCO1B3, Slco4c1, Sncg, Sntn, Snx30, Spag5, Specc1, Spin4, Spink1,
Sptlc3, Srl, Srpk3, St3gal6, Stx16, Stxbp1, Syt2, Taar5, Tab1, Tcerg1, Tcf7l2, Th, Tinf2, Tlcd2, Tm4sf1, Tmem154, Tmem163, Tmem177, Tmprss3, Tmx4, Traf4, Trim21, Trim66, Trpm1, Tspan2,
Ttc3, Ttn, Ttpa, Tubal3, Tubgcp3, Txndc8, Uap1l1, Ube2e1, Ube2j1, Ubfd1, Ugt2a2, Unc5b, Uts2r, Vamp1, Vamp4, Vamp5, Vhl, Vwa5b2, Wbp2nl, Wdr73, Wrn, Zbtb11, ZNF175, ZNF358, ZNF726,
Zscan5b

Down-regulated or lower (300):
Wee2, H2az2, Polr3f, Cntd1, Retreg1, Il18, Apof, Chchd6, Brd3, Zranb3, Hsd11b2, Rfc1, Ciao3, Fndc3b, Hsf2, Slc45a2, Nuak1, Fars2, Rybp, Ucp2, Sardh, Pik3c2g, Scml4, Yap1, Slc35f4,
Sap18, Zfp41, Rpl7l1, Mageb1, Guca1a, Ybx1, OR8H1, Fbxo8, Nras, Coq4, Cflar, Alpk1, Npy2r, Rbm44, Sorcs2, Dpyd, Esr2, Ces4a, Cd5, F2, Pdzk1ip1, Acsl4, Efna5, Nlrp5, Camk1g,
Atf3, Crp, Dera, Adgra2, Ap4m1, Gdf9, C4ORF51, Ggt1, Tmem114, Proc, Prkab1, Bcr, Rgn, Dcbld1, Fezf1, Myh3, Slc35d2, Col22a1, Uhrf2, Ampd1, Cntf, Eif4enif1, Bcl7c, Twf2, Klhdc8b,
Ufsp1, Tnfrsf19, Adgre1, Trpv2, Ctbs, Creb1, Phf21b, Vpreb3, Matn2, Sim1, Tor1a, Gpn2, Ucp1, Pcgf6, Ajap1, Tnfrsf11b, Kcns2, Acot12, ZNF208, Pafah2, Gins3, C8ORF4, Fbxo6, Txndc2, Ddah2,
Hrh1, Trib3, Slc22a3, Llph, Mob1b, Rab3b, Fabp6, Lvrn, Zfp608, Stk4, Cchcr1, Krt24, Hdac9, Rin2, Islr, Mylpf, Pgd, Nup43, Rnf20, Lrrc58, Atp10a, Kctd21, Srpx, Usp46, Kng1,
C19ORF25, Rbp4, C9ORF43, Hivep3, Adm, Or9a2, Ubxn6, Top3b, Rbp1, Actn4, Abhd5, Gabra2, Adamts12, Msh4, Trib1, Slc25a35, Acvr1c, Amacr, Adh7, Dnase2a, Egfl6, Mthfd1l, Sec16b, Arg1, Trp73,
Carm1, Acadm, Klhl8, Rbm4b, Rab22a, Homer2, Bcl2l10, Trpc6, Chrng, Fuz, Gcat, Gpx1, Dtna, Setdb2, Htr3a, Klf11, Sema3a, Bub1, Tmtc1, Osgin1, Nt5e, Slc68a1, Otol1, Morc4, Tns4,
Tbl1x, P2ry10, Ell2, Prss37, Nfu1, Tgfb1i1, Klhl15, Efl1, Ermap, Abhd2, Slc5a7, Cripto, Fasl, Hsd3b1, UGT2B10, Polr3e, Aldh16a1, Galnt4, Slc6a19, Chlsn, Fgfbp3, Slc3a2, C7ORF31, Pds5b, Rpa3,
Ntsr1, Rgs1, Slc30a4, SULT1C3, Ppfia2, Mcrs1, Rspo2, Mstn, Hsd17b6, Vrk2, Mms22l, Kcnmb4, Zswim3, Hars2, Padi1, Cryba4, Zcchc3, C9ORF131, Yipf7, Zbtb22, Stk3, Blvrb, Crispld1, Psmd8, C9ORF85,
Socs2, Cinp, Fbxw9, Nr2c2ap, Csf3, Kmo, Bag4, Nek5, Cxcr1, Rftn2, Sult1c2, Anxa7, Tmem185b, Lrp10, DAZ2, Sdcbp2, Get4, Alx3, Ube2t, Unc119b, Il2rb, Myo5b, Xpa, Vcl, Srbd1,
Fam53a, Syngr4, Arhgap25, Seh1l, Tspan31, Agfg2, Mtr, Tspan33, Fktn, Zfp82, Magt1, Izumo1, Tmem9b, Zbtb44, Hbp1, Nsmce1, Tiam2, Clca1, Spata20, Zdhhc13, C1ORF68, Plbd1, Cxcl10, Prss23, Dhx40,
Lclat1, Pnrc2, Gfpt2, Mylip, Poli, Atp6v0a4, Lyzl1, Rpia, ZNF362, Gja8, Larp1, Elmo3, Insrr, Lipg, Adi1, Ccdc38, Egln2, Qrich1, Mettl22, Nuf2, Taf6l, Serp1, Avpr2, Ccr5, C1ORF35

Set: periventricular stratum of m1AL
